Relations of Homo sapiens ST6GALNAC4 in curated interaction databases, through Pathway Commons

ST6GALNAC4 interacts with BAG3 (BioGRID) [PMID 23824909]; C1orf54 (BioGRID) [PMID 33961781]; CHRNA4 (BioGRID) [PMID 33961781]; CLEC12B (BioGRID) [PMID 33961781]; CLTCL1 (BioGRID) [PMID 33961781]; FBXO2 (BioGRID) [PMID 33961781]; GALNT10 (BioGRID) [PMID 33961781]; HFE (BioGRID) [PMID 33961781]; HLA-DRA (BioGRID) [PMID 33961781]; HSPA5 (BioGRID) [PMID 33961781]; ITM2C (BioGRID) [PMID 33961781]; KLRG2 (IntAct/BioGRID) [PMID 28514442, 33961781]; MAX (BIND) [PMID 12808131]; MOV10 (BioGRID) [PMID 22658674]; MYC (BIND) [PMID 12808131]; NXF1 (BioGRID) [PMID 22658674]; OR6C4 (BioGRID) [PMID 33961781]; PTCH1 (BioGRID) [PMID 33961781]; SPATA20 (IntAct/BioGRID) [PMID 21988832]; ST14 (BioGRID) [PMID 33961781]; TGOLN2 (BioGRID) [PMID 35696571]; TMEM106B (BioGRID) [PMID 33545068]; TMPRSS13 (BioGRID) [PMID 33961781]; TRIP6 (BioGRID) [PMID 33961781]; VTN (IntAct/BioGRID) [PMID 28514442].